Organism: Homo sapiens
Source: Harmonizome dataset GeneRIF Biological Term Annotations
Set type: biological term
Association: gene-biological term associations from literature-supported statements describing functions of genes
Measurement: association by literature curation

Genes (163):
ACE ADAM17 ADIPOQ AGT ALB ARF6 B2M BAX BCL2 BCL2L11 BMP2 BSG CARD11 CCL20 CCL5 CD209 CD226 CD40 CD40LG CD47 CD83 CEBPB CHUK CLU COPS8
CPNE1 CRH CRP CSF3 CTF1 CTSD CX3CL1 CX3CR1 CXCL10 CXCL2 CXCL8 CXCR4 CYBA CYP3A4 DIO2 EDN1 EGFR EGLN3 EPAS1 EPO F2R FASLG FDFT1 FGF2 FTH1
GCG HAS2 HGF HIF1A HMOX1 ICAM1 ICOSLG IDO1 IFNB1 IFNG IFNL3 IGF1 IKBKB IL10 IL12A IL12B IL13 IL15 IL15RA IL17A IL1A IL1B IL23A IL4 IL6
IL6R IRF3 KDR KISS1R LEP LIF LTA MAPK14 MBL2 MIF MIR146A MMP1 MMP17 MMP2 MMP7 MMP9 MUC1 MUC5AC NAMPT NCF1C NCR3 NFATC2 NFE2L2 NFKB1 NFKBIA
NLRP7 NOD2 NOS2 NOS3 NOX1 NPPA NPPB NRG1 PAEP PF4 PIGR PROCR PTGS2 PTPRZ1 RELA RGS7 RIPK1 RLN2 RPS6KA3 RYBP S100A10 S100A6 SAA1 SAA2 SELE
SERPINE1 SFTPA1 SIRT1 SIRT3 SIRT6 SLC15A1 SLC38A1 SLC38A2 SLC38A4 SLC40A1 SLC6A6 SLC9A8 SMPD3 SRC SREBF1 STAT1 STAT4 TEC TERT TGFA TGFB1 TLR2 TLR4 TNF TNFAIP6
TNFRSF1A TNFRSF1B TNFSF10 TP53 TSPAN12 TXNDC17 UCN USP4 VCAM1 VDR VEGFA VHL XPO1

Set: factoralpha
